Gene set: BIOCARTA_PDZS_PATHWAY
Species: Homo sapiens
Database: MSigDB 2026.2.Hs, BioCarta pathways
Description: Synaptic Proteins at the Synaptic Junction

Members (18):
- ACTA1 (actin alpha 1, skeletal muscle)
- ADD1 (adducin 1)
- ANK1 (ankyrin 1)
- CASK (calcium/calmodulin dependent serine protein kinase)
- DLG1 (discs large MAGUK scaffold protein 1)
- DLG2 (discs large MAGUK scaffold protein 2)
- DLG3 (discs large MAGUK scaffold protein 3)
- DLG4 (discs large MAGUK scaffold protein 4)
- EPB41 (erythrocyte membrane protein band 4.1)
- GRIN1 (glutamate ionotropic receptor NMDA type subunit 1)
- GUK1 (guanylate kinase 1)
- NCAM1 (neural cell adhesion molecule 1)
- NCAM1-AS2 (NCAM1 antisense RNA 2)
- NFASC (neurofascin)
- NRXN3 (neurexin 3)
- PCLO (piccolo presynaptic cytomatrix protein)
- SPTAN1 (spectrin alpha, non-erythrocytic 1)
- SPTBN1 (spectrin beta, non-erythrocytic 1)
